ZNF787 (zinc finger protein 787)
Homo sapiens, ChEA3 tissue library, upper GI

Content: genes co-expressed with the factor in samples of this tissue

Co-expressed genes (300):
DAOA, RPL31P1, PPIAP13, SHOX2, RP11-290L7.3, RP11-466F5.9, USP9YP12, RPL17P3, Z83313.1, RPL30P3, AC011742.5, RP11-508N12.3, SNRPD2P1, RPS3AP23, RP11-45P15.2, AC005019.2, EEF1B2P4, RPL31P28, CTAGE7P, LL0XNC01-116E7.5, RPL14P3, CTC-209L16.1, NT5C3AP1, RP11-330L19.2, C18orf63,
EEF1A1P17, RPS26P54, PCDHB15, USP9YP30, RP13-585F24.1, RP11-468H14.1, RPL23AP97, RPSAP10, MED31, ZNF469, TRIM60P14, RP11-697H10.1, RPSAP74, FAM86LP, KRR1P1, RP11-452K12.6, NEK9, SLC47A2, MTATP6P27, RP11-654E17.2, APOOP5, AC243756.1, RP11-1267H10.2, BRINP2, RANBP3,
CTD-2235C13.1, WTAPP1, FTH1P1, CBX1P2, IL1RAPL2, RP11-481K9.4, KNTC1, ZNF229, ZNF860, NKD2, RGS20, SELENOV, KCNIP3, RPL7AP33, RHEBP2, SLC25A28, RP1-22N22.1, DNAJC14, PEDS1-UBE2V1, TYK2, XTBD1, RP11-407P2.1, GS1-184P14.2, RP11-175P13.3, RPL10L,
TMPRSS15, RP11-3K24.1, RP11-6K23.1, METTL15P1, RP11-550F7.1, PDF, RP11-697N18.1, GNB3, TMEM248, CATSPER3, POMC, RP11-122G18.7, AC022210.2, P4HA3, RP3-454G6.2, POLD2, LRRC39, B3GALNT1P1, KREMEN2, PEX19, AC005363.9, AC069154.4, NRAS, RP11-39C10.1, NDUFA3P3,
FAM218A, RP11-355O1.7, COL9A1, RPL17P1, DMAC2, RPS24P16, ITPRID1, MZB1, LRCH1, PPIAL4E, AP002381.2, RP11-234A1.1, STK40, CFHR1, GLP2R, RP11-476B13.2, RP11-267J23.1, KAT8, HMGB1P11, MPPED1, PABIR3, PEX11G, RPL29P14, NEK6, CHEK1,
RP11-7D5.2, SIRT7, HS1BP3, TOP3B, ZNF736P9Y, ZNF887P, HTRA3, GPBP1, CALN1, METRNL, MAP2K2, WFIKKN1, RPL12P12, RP11-1070B7.3, KIF16B, TPM4P1, HSPA5, ELL3, TRPM3, RP11-102M11.1, SPATA7, PTBP1, AKR1B1, EEF1A1P8, CTD-2013N17.1,
RP11-366M4.11, CFHR3, RP11-422P24.9, ACTR3BP2, FHL5, CTB-1048E9.7, HACL1, GSDME, THAP11, DHFR, ZFP69B, RPL3P8, CCT4P2, RPL8P2, TOP1MT, TAP2, PMS2P2, RP11-313E4.1, DCUN1D4, HOXB7, RAD54B, RP4-595K12.2, RPL10AP5, GNA14, DLEU1,
ELK1, RPL21P44, GRM4, DISP1, LMF2, ACSBG2, RP11-170M17.2, AC105339.1, RPL35P9, AC012066.1, FRG1EP, RPL26P35, RP11-84O12.2, NDOR1, MAEL, FAM43B, SMARCAD1, ATIC, HLX, RP11-705C15.2, CTD-2666L21.2, TMEM243, RP11-589M4.4, MSH2, ZIM2,
PWP2, INCENP, GNG12, RPSAP73, DNAJC25-GNG10, GEMIN8, HYDIN2, RPL10AP3, WASF4P, ACBD4, RP11-597G23.1, HSPB1P1, PRSS50, RP11-305M3.2, SNAI1, ENTREP3, SMG8, RFC2, AP3D1, H1-10, DDN, RPSAP49, TMEM51, COLGALT1, NFIL3,
NAP1L1P3, AC144530.1, ADAP1, ZNF815P, ZNF668, SFMBT1, RP3-461F17.3, CDC6, AC079922.2, PYCR1, CTPS1, MRPL36, POLA2, PFKL, ZDHHC4, RPL12P42, PDHX, AC006445.7, LAMP3, CROT, SURF6, ACBD6, DNAJC9, RP11-301G23.1, SLC25A18,
CTD-2290C23.2, DNAH1, MZT2A, DDX10P1, THRB, KCNA1, BTNL2, BRCA2, PITPNM2, CNOT3, CENPB, RIPK2, EPM2A, CENPO, ZNF384, MTMR1, DOHH, RP11-365O16.5, ASF1B, MPIG6B, RP11-793K1.1, MYO9B, NKAIN3, RFXAP, MAP7D1,
BET1, THOP1, TREML4, RPS26P11, NPIPB3, JUND, C8orf48, NR0B2, RIPPLY3, NIP7, ENTR1, RP11-79P5.10, RP5-1052I5.2, RYBP, RP11-5P22.1, DAGLB, C5orf34, ATP10D, NME9, GALNT18, RNASEL, RPL21P111, ATRIP, UBE2E3, AL049829.1
